microRNA set: GOLT1B
Species: Homo sapiens
Database: miEAA, NPInter mature

microRNAs (59):
- hsa-miR-922
- hsa-miR-548d-3p
- hsa-miR-497-3p
- hsa-miR-4257
- hsa-miR-219a-2-3p
- hsa-miR-214-3p
- hsa-miR-4272
- hsa-miR-103a-2-5p
- hsa-miR-365a-3p
- hsa-miR-548n
- hsa-miR-590-3p
- hsa-miR-3161
- hsa-miR-195-3p
- hsa-miR-577
- hsa-miR-6835-3p
- hsa-miR-181a-3p
- hsa-miR-205-3p
- hsa-miR-4262
- hsa-miR-556-3p
- hsa-miR-218-1-3p
- hsa-miR-543
- hsa-miR-194-3p
- hsa-miR-4266
- hsa-miR-3153
- hsa-miR-1272
- hsa-miR-338-3p
- hsa-miR-106b-3p
- hsa-miR-3179
- hsa-miR-532-3p
- hsa-miR-2110
- hsa-miR-761
- hsa-miR-1297
- hsa-miR-181c-3p
- hsa-miR-107
- hsa-miR-181d-5p
- hsa-miR-4307
- hsa-miR-138-1-3p
- hsa-miR-181b-5p
- hsa-miR-125b-2-3p
- hsa-miR-340-5p
- hsa-miR-15b-3p
- hsa-miR-424-3p
- hsa-miR-548k
- hsa-miR-15a-3p
- hsa-miR-548x-3p
- hsa-miR-26a-2-3p
- hsa-miR-365b-3p
- hsa-miR-323a-3p
- hsa-miR-650
- hsa-miR-6838-5p
- hsa-miR-26b-3p
- hsa-miR-624-3p
- hsa-miR-4271
- hsa-miR-16-1-3p
- hsa-miR-873-5p
- hsa-miR-633
- hsa-miR-16-2-3p
- hsa-miR-374c-5p
- hsa-miR-379-3p
